Organism: Rattus norvegicus
Source: Gene Ontology annotations
Aspect: cellular component
Evidence codes: IEA electronic annotation; ISO sequence orthology

Genes annotated directly (1):
- Mal (mal, T-cell differentiation protein): is active in, IEA; ISO

GO term: hinge region between urothelial plaques of apical plasma membrane
A narrow rim of non-thickened membrane in between urothelial plaques in apical plasma membrane.
Identifier: GO:0120003
Parent terms: is a plasma membrane region; part of apical plasma membrane
